# WP12 Osteoclast Signaling

Organism: Homo sapiens
Source: miEAA, miRWalk Pathways mature

microRNAs (32):
hsa-miR-26b-5p, hsa-let-7a-5p, hsa-miR-331-3p, hsa-miR-30c-5p, hsa-miR-33a-5p, hsa-miR-192-5p, hsa-miR-122-5p, hsa-miR-26a-5p, hsa-miR-335-5p, hsa-miR-365a-3p, hsa-miR-146a-5p, hsa-miR-214-3p, hsa-miR-21-5p, hsa-miR-299-5p, hsa-miR-106b-5p, hsa-miR-145-5p, hsa-miR-296-3p, hsa-miR-744-5p, hsa-miR-18a-5p, hsa-miR-877-5p, hsa-miR-10a-5p, hsa-miR-125a-5p, hsa-let-7b-5p, hsa-miR-34a-5p, hsa-miR-204-5p,
hsa-miR-98-5p, hsa-miR-146b-3p, hsa-miR-193b-3p, hsa-miR-421, hsa-miR-124-3p, hsa-miR-215-5p, hsa-miR-140-3p
